Organism: Homo sapiens
Source: Harmonizome dataset COSMIC Cell Line Gene Mutation Profiles
Set type: cell line
Association: gene-cell line associations by mutation of gene in cell line
Measurement: gene mutation by data aggregation

Genes (1115):
ZNF717, KCNS3, CA10, ZNF385D, PDCD11, NME4, TNR, OR5D16, TLL1, KIF26B, LCE1C, PMS2, MAST1, IRS4, OTOGL, LDB3, ASNSD1, QSOX1, PEX2, KHSRP, PROC, TBC1D15, ELAPOR2, FMR1, OR2T3,
ADAMTS6, SVEP1, PTPRZ1, POM121C, OR2T8, FMO6P, SCN2A, ROR1, C2CD5, SLITRK1, ECPAS, MMP2, OR10A4, MYH13, LARP4, TNFRSF11A, LRATD1, CASP1, TSHZ2, CDC14B, FSCN3, MPO, CLIP1, CIBAR2, KCNK1,
EEF1A2, LTBP1, WDFY3, LCT, KCNU1, KCNMA1, PCDHGB4, HMCN1, CACNA1E, HAX1, TRPC3, MROH2B, OR8H2, KRTAP8-1, CHRNB2, ATXN7L2, DCAF12L1, PLRG1, MMP16, ZNF679, NTRK3, TTC22, GBE1, SRPK3, NUP58,
C6, KLK4, PCDHGA12, KCNJ8, KIF17, MUC16, POLA2, PRELP, RBM10, ITIH5, DOCK1, KRTAP16-1, SCN1A, PRAMEF12, KIAA1671, ALDH9A1, SLC39A11, ADCY7, TNIP3, DMBT1, ARVCF, SRSF6, PRSS3, SPEG, CNGB1,
FCER2, LRRC61, MMP17, TARS3, MAGEC3, NRG3, PTPRN, CAPN6, IL1RAP, SHISA9, RELN, PDZD8, FASTKD3, GLDC, VIRMA, CIT, C7, TTN, EFCAB6, AGO3, MYO10, TAB2, RYR3, ABCC4, TRIM10,
TAF9B, CNPY3, SH2B1, PLA2G2D, LRRC4, NUP98, SLC6A15, NELL1, FICD, ADAMTS7, AKR1D1, USP34, PCDH12, KCNK10, TMPRSS15, FAT3, WDR87, HELZ2, ZNF16, APBB3, COL4A1, HRNR, IGHV1OR21-1, PIGQ, TRIM51,
FAM89A, PPCS, MCHR2, DNAH3, CEP83, MCM2, MAP7D2, SLC41A3, ASTN2, SLC24A5, ACP4, CYP11B1, ZFP14, SLC28A2, TMEM132C, OR2G2, PROM2, TRIM44, PPFIA2, WNT11, PAPPA2, GNS, CPNE4, POU2F1, CRKL,
NLGN4X, SPAG9, CSMD1, PSD4, ADAMTS16, TRPC5, ULBP3, TRAPPC1, PCDH15, IQGAP2, IL33R, BIRC6, DDX21, DHX35, XKR7, ZYG11B, NBAS, KRT75, PCCA, MPDZ, ZFPM2, ZSCAN23, LRRC37A, AHRR, UBAP2L,
GPA33, OLIG3, MYLIP, MYH14, NR4A2, TFDP1, SLC22A20P, FAM91A1, IQSEC2, SYNGR1, HHLA1, ACACB, NOBOX, OR5F1, RUNDC3B, PALS2, RPGR, NLRP4, KIF15, SENP1, KAT6B, CTNND1, OR2D2, PCDHA6, TRIM58,
SELENON, PARP9, COL4A2, CDC20B, CLSTN2, B3GNT3, PTPRF, PLXNC1, DIDO1, DUSP1, COL5A2, SYTL4, FN1, ADAMTSL5, CRISPLD1, CRACD, DCAF13, SIRPG, OGDHL, WDR59, SIAH3, DMD, GPR137C, VARS2, CCKBR,
SLC5A4, CMTM1, IL1RAPL1, A2ML1, OCRL, GPR101, SEMA6A, DNAI2, ZNF521, EBF3, ZNF518B, CTSW, INSYN2A, OBSCN, PCGF5, FAM47C, CNTNAP3B, CLEC2A, TAAR2, ABCA8, FSCB, KRTAP5-2, CD5, CALCR, TEX30,
NPS, OR2J1, BOD1L1, SIN3A, MYO3A, CD1E, UGT3A1, CCND2, USH2A, TBX22, CAPN10, BICC1, LRPPRC, OR5T2, OLAH, PXDNL, VWA3B, MORC4, ZNF384, SERF2, STAB2, FAAH2, TCP10L3, ELAPOR1, DACT1,
MTMR10, TAF4, HTR3B, CFLAR, TAS2R1, CCDC180, PCDHGB1, PTGFR, TEAD2, SCN8A, NLRC4, MEGF10, DNAI1, COL23A1, CNTN2, SPATC1, OTUD4, TBCD, SDCCAG8, ITGB6, BTG1, WNK3, RGS7BP, CMTM5, THBS2,
ABI3BP, FGF1, NPC1L1, KALRN, PSMF1, ZSCAN1, SZT2, DUSP22, PCDHB12, RFPL1, SLITRK5, TRPM2, PPP2R1A, TENM4, PHF8, CCDC33, TGM2, RAPH1, RAPGEF4, IGF2BP3, STAU2, PGBD2, ATP5PB, CACNG5, ZFYVE9,
MTCL2, LAYN, RGS12, ARV1, CDS2, OR10AG1, WHAMM, SLC22A16, FRG2C, DNAH11, SAGE1, RC3H1, FLNC, PCDHGA6, BIVM, TRMT2B, TRAPPC10, SLC8A1, OR2F1, BIRC7, KRT14, OR6Y1, DIP2C, ESRRG, ADAM19,
KCNH6, CCDC57, SLC25A23, PABPC5, NSMCE2, PRRT4, SLC24A3, MVB12B, USP47, USP36, RTN2, NAV2, ADAM32, ARHGAP39, UBASH3B, KCNB2, SOX6, BAG1, FGA, STXBP5L, LRP1B, ZNF804B, VTN, IRF7, SYT10,
RAD54L, CNTN4, DLL1, KCNMB4, LILRB2, ADNP2, SH3YL1, ABTB3, PCDHB2, OGDH, SULF2, CCNB3, CACNA1A, CCND1, ZNF541, ABCB5, MS4A2, MYLK2, MADD, ZNF106, TULP4, CEP162, COL3A1, NHLH2, OR2T6,
CDH5, DOCK5, BRINP2, AFTPH, EPPK1, OR5P3, APBB1, BCLAF1, ERCC6L, CHD1, KLHL34, GAGE10, STK33, PRKDC, DNAH6, OR51L1, TP53, KCND2, GRIA2, B3GAT1, IGFN1, ADAMTS13, DGKB, MUC5B, DYTN,
ZSCAN10, AMER3, MBD5, HYDIN, DACH2, TLE4, PSG4, OR4C15, PNMA8A, FHAD1, KIAA2013, RYR2, SPTA1, PHC2, LAMA5, PFKFB1, PTBP2, NAV3, CSMD2, METTL8, PLXNB3, ZMYM6, COBLL1, HHIPL2, TVP23C,
CENPF, PCDHGA3, GNAT3, BMP5, OAS3, UPB1, ZNF34, TTC39C, C1R, MMP3, STIP1, CWH43, SNRNP200, SLC16A1, APOL4, DRGX, DPF1, CRACR2B, NCKAP5, MS4A5, DAPK1, GDAP1L1, TPSD1, MYH7, PLEC,
DCX, BTN2A2, REEP1, DIO2, CHRDL2, CUBN, RAB3GAP2, DNAJA2, TBC1D21, DISP3, TTLL7, CACNA1I, THNSL1, SLC26A7, ST18, SYPL2, MIA3, XIRP2, SPTBN1, INCENP, PDIA5, ARHGAP6, TMEM214, ZNF283, WDR26,
WAPL, ZFHX4, RARA, ADCY6, CNTNAP2, PNN, MKRN3, TMEM132E, GIPR, ADAMTS20, DSCAM, FES, ASB5, PLG, ADAMTS4, PEAR1, CGNL1, PLXDC1, HOMEZ, CCDC74B, CRYZ, COL5A3, RPL10L, GPC3, MUC12,
SVIL, LIPI, MSL1, FMO3, WNK1, TNFRSF11B, CHRNG, MEST, BLTP3B, MYH3, RUNX1T1, SIGIRR, TDRD3, IGF2R, LCN10, CDKL5, IARS2, COL4A5, HIVEP1, PPP1R7, AOC2, MND1, APC, NUP160, SULT1B1,
GC, NDE1, GRIK2, MACF1, ADAMTS5, DNAH5, PYGO2, PGD, ZNFX1, PCDHGB2, MARCHF9, CEP128, IDS, REG3A, SLC46A3, IFT172, INTS1, TTC27, PLCB2, LAMA1, ASPM, GPRIN2, PRLR, CLCA4, SMARCA4,
MUC17, A2M, MAP3K3, PIF1, GAL3ST2, CNTNAP5, HCN1, CCL14, DNAJB9, AKAP4, PAXIP1, LZTS1, THSD7B, CCDC14, N4BP2, XPO1, CHD9, HIVEP3, KLC1, KEAP1, ALDH2, SLX4, TEX15, ACAD11, REM1,
RCBTB1, MYO1C, ZFYVE26, SLC39A12, GDF7, STAP1, ATP2B3, FRMPD4, SLTM, INTS6, TMEM139, PHLPP1, BASP1, STK38L, CDH11, CDH10, PLEKHH1, LRFN5, EPHA3, HUWE1, GABRG3, ZDHHC9, AMN1, DPYD, VPS13D,
WDFY4, HPRT1, SCUBE1, FAM47B, ARL4C, FAM153B, PKD1L1, FER1L6, PANK1, PAXBP1, CFAP43, CHST6, PNMA3, GPR107, GALNT2, RAPGEF6, CORO2B, MYCBPAP, ZNF780A, OR10S1, SMOX, CEP164, NRSN2, HSF5, LRRN4CL,
TBC1D10B, CAMK2A, MAP2K6, COBL, KCNT1, SEC61A1, LAMA2, UBTD2, MAST2, FGD1, GJB2, ADGB, ITGA9, IL16, BORCS5, KIF2B, LRP10, VANGL2, EXPH5, FCRL3, RBM41, IER5L, ZNF716, PPP1R3A, SPATA18,
TIAM1, MAEA, SEC31B, AJAP1, CADPS, IGSF1, RTL9, PIRT, KIAA0319, PDGFRB, HEPH, CRB2, FRA10AC1, DDX11, POTEH, SIPA1L2, ADAMTS19, EMILIN2, CTNNA3, HOXD10, DST, ADAMTSL3, IL2RB, ALK, SYNE2,
POLA1, TLX2, ASXL2, PJA2, PLXND1, NPFFR2, BTBD8, ARHGEF9, LIPM, SMTNL2, SCFD1, ZBTB43, NPM1, ZNF804A, XIRP1, TMEM210, PCTP, WDR64, EEA1, OTOL1, ZNF534, SPATA31D1, CAVIN2, GREB1, CPZ,
SH3D19, RNF141, GYS2, FAM124B, MACROH2A2, ARCN1, HOXB5, MOB4, MCAM, GPRASP1, GPR158, CALB1, MAP1A, KCNC4, FRG2B, DLG4, GATA1, KLHL17, TNRC18, PKD1L2, TLR2, FOXG1, ZBP1, PTCHD3, JAM2,
S100A12, PCDH20, GNL1, GNL2, TPK1, TUT7, DRC11, TSLIG3B, FGF13, VWA3A, PKNOX2, ITLN1, ABCA1, AFF1, FBXO47, OTOF, DDC, NUP210L, SORCS3, RHOXF2, CNBD1, SGIP1, NELL2, TMTC1, CSMD3,
DMPK, ITGAD, TOGARAM2, SNX9, BCL11B, TCHH, DNMBP, CTNNA2, PIK3C3, PIK3C2B, CAPZB, KRT28, TAOK3, LBX2, SHQ1, ALPK2, MYO7A, OR10T2, SMYD1, CLCN2, DMP1, NUDT16L1, ANKS1A, MINPP1, CPA5,
SCD5, BCHE, MARCO, FAM47A, PPP2R3C, NCAPH, RAB11FIP5, NRXN1, ABCA13, CYP27B1, HAS2, DOCK2, POU3F1, PABPC3, DHX29, RFX7, F8, NALCN, TJP3, PHYHIPL, PLEKHA7, RAPGEFL1, PLCH2, DLGAP2, OR52E8,
ISG20L2, OR2W3, LIPC, STON1-GTF2A1L, ZNF670, DYSF, ADAMTS3, TGS1, PLVAP, MYLK3, ADAMTSL2, CHD6, ARAP2, JSRP1, SLC45A2, RAB6C, WWC3, ZFAT, GPR148, MYH1, ADGRL2, TRPM1, SPANXN2, ZNF462, MCUR1,
POTEG, TENM1, GJB6, AK9, KCNC2, NF1, LUZP4, LMBR1, CD6, OR10G8, MUC19, HERC1, AVPR1B, CACNA1B, TMEM67, LRRC15, TM9SF4, ADORA3, PTPRT, EFL1, ACSM2B, SRRM2, DCAF12L2, HOXB1, FRG1BP,
PPEF2, XDH, PELP1, AMPH, SEMA5A, CLCN5, RXFP2, SFSWAP, RAB10, STK36, ATP11A, BBS2, SLC4A10, TPCN1, DNM3, HSBP1, PDLIM5, SP140, OR2G3, GALNT7, EPHX4, SCAF4, POM121, GLYATL3, OR51I1,
USH1C, ACKR5, KRT80, CLCN4, A1BG, PINX1, WDR1, PTPRD, LGALS9C, WNT3A, TCF20, UBE4B, OR10W1, CPB1, MUC4, PDGFRA, ATP5ME, ACTC1, TNN, ACADM, ITIH6, GRM3, MARCHF7, LZTR1, SPATA31D4,
GSE1, THSD7A, HOXB4, MARK1, GPC4, LTB4R2, IFNGR1, MEGF11, SEMA7A, NFIX, PKHD1L1, ATAD3B, ZNF423, CEP250, NHS, DENND5B, KIF3A, AP2A1, PSMD11, OR8U3, TRIOBP, APBA1, MYO16, CASR, OR4K5,
DEFB113, ROBO3, DNAH14, ABCA12, TMPRSS9, KPNB1, KRT31, CEP63, MGAM, TNPO3, SOAT2, ZNF479, CES2, GRIN3B, FAM135B, DCDC1, MYLK4, NAA80, SSX7, MAGED2, SLC25A21, HLA-DQA1, DPPA4, DOCK4, FAT1,
VCAM1, NRG1, MUC5AC, SPEF2, ADAMTS12, MS4A14, RSPH9, BMX, MFSD6L, PICALM, PHLDB3, ZNF746, FSIP2, SHCBP1L, DGKI, SLC24A4, GAA, NCAM2, CEP152, SGCD, TELO2, OR5AS1, LIMS2, RPGRIP1, THSD4,
CFTR, TTPA, CD1C, RBM11, NPPB, ZNF25, NPNT, MGAT5B, KCNH3, SEC24C, SLC9C2, ABCB11, UNC80, KRTAP10-5, GRIN2A, PPP1R9A, CALN1, ASPRV1, AUTS2, IGFBP5, STK32A, VPREB1, SEPTIN2, ADGRA1, TLR1,
ELMO3, MAP9, VSTM2A, TAS2R16, SLIT2, PPFIA1, ARFGEF2, ABHD2, KRT32, ACOX3, DCAF8L1, CASS4, PATE2, SAFB2, MID2, CPS1, CLEC16A, COL13A1, ANKRD36C, ARHGAP15, MLIP, RBP3, HNRNPA1L2, APOBR, KLC3,
KMT2C, PDE1B, PF4, MAP7D3, PAPSS2, SYDE2, SLC1A5, WWC2, L3MBTL4, PTPRC, ZNF280B, IBA57, MLC1, KAT14, IRX6, LPAR4, LDLR, AKAP13, SIGLEC8, DCAF1, TAF2, ETNPPL, SLC9A7, NSUN6, ABLIM2,
ZC3H8, CD84, HK3, NTNG1, CYP2C19, LRRC7, PZP, FAT4, EVX1, ZNF81, UNC13B, GARNL3, TRPM8, OR5B2, CSPP1

Gene set: NCI-H1435
Non-small cell lung cancer cell line. (BRENDA Tissue and Enzyme Source Ontology, BTO_0003004)
